# larval lethal WBPhenotype:0000054

Organism: Caenorhabditis elegans
Source: WormEnrichr library Phenotypes WormBase 2018
Set type: genes associated with a phenotype

Genes (904):
21ur-12960, 21ur-15248, 21ur-15445, 21ur-15611, 21ur-8828, abi-1, acn-1, acs-1, act-1, act-2, age-1, agef-1, aha-1, ahcy-1, alg-1, alg-2, alh-4, anc-1, ani-1, ant-1.3, apb-1, apg-1, apl-1, apm-1, apr-1,
aps-1, aps-2, aptf-2, arf-5, arp-1, arp-6, arx-3, asd-2, asns-1, ast-1, atg-7, atp-4, B0280.9, bcas-2, bcat-1, bli-1, bli-3, bli-4, bli-5, bub-1, bud-13, bus-24, bus-8, bus-8A, byn-1,
C05C8.7, C05G5.7, C06E4.6, C08B11.9, C08F8.10, C09G4.4, C15A11.2, C16C10.1, C16D2.1, C26D10.3, C32D5.12, C35A11.4, C42D8.13, C44C1.1, C46G7.1, C47D12.2, C47E8.4, C48B6.2, C49A1.11, C52E4.12, C52E4.7, C56A3.8, calu-1, cap-2, capg-1,
cars-1, cash-1, cbp-1, cbp-3, ccb-1, ccf-1, cct-6, cdc-25.2, cdc-37, cdc-48.1, cdc-48.2, cdc-48.3, cdc-5L, cdc-6, cdgs-1, cdh-1, cdk-12, cdk-4, cdk-8, cee-1, ceh-18, ceh-20, ceh-21, ceh-27, ceh-32,
ceh-36, ceh-40, ceh-6, ceh-86, cgh-1, cgr-1, chc-1, chk-1, chn-1, chp-1, chtb-1, cir-1, clec-178, clr-1, clsp-1, cnk-1, cnt-1, cogc-1, cogc-4, col-117, col-125, col-154, col-155, col-157, col-3,
col-35, col-84, col-92, col-93, col-94, copa-1, copb-2, copd-1, cope-1, copg-1, copz-1, coq-1, cpd-1, cpl-1, cpsf-1, cpsf-4, crt-1, csk-1, csnk-1, cth-2, cua-1, cuti-1, cutl-13, cyc-1, cyc-2.1,
cyd-1, cye-1, cyk-1, cyl-1, cytb-5.1, czw-1, D1069.3, dad-1, daf-18, daf-2, daf-8, dao-5, dcp-66, dcr-1, ddb-1, did-2, die-1, din-1, dlc-1, dlg-1, dlk-1, dnsn-1, dph-1, dpy-14, dpy-22,
dpy-23, dpy-30, dpy-4, dre-1, drl-1, dsh-2, duox-2, dve-1, dyn-1, E03H4.8, E04F6.4, ears-1, eas-1, eat-2, ect-2, eef-1A.1, eel-1, efl-3, egl-15, egl-18, egl-27, egl-30, egl-46, ego-1, eif-1,
eif-2Bgamma, eif-3.B, eif-3.E, eif-3.H, eif-6, emb-4, enol-1, enpl-1, eor-1, epc-1, epg-2, epi-1, eps-8, eri-1, erm-1, etr-1, eya-1, F07E5.10, F07E5.9, F09E5.11, F10D11.6, F10E9.4, F10E9.5, F11A10.5, F13C5.2,
F21D5.7, F27C1.3, F27C1.4, F30A10.9, F32H2.6, F33D11.10, F33D4.6, F37A4.6, F37C12.14, F38A1.8, F49C12.11, F49C12.12, F49E2.5, F52C6.3, F53E2.2, F53F1.2, F53F4.11, F53G12.4, F54D5.5, F55F8.3, F56B3.2, F56F11.4, F57H12.10, F58B3.4, fat-2,
fbn-1, fib-1, fnta-1, gadr-6, gbf-1, gcs-1, gcy-33, gei-4, gen-1, gex-2, gex-3, gfi-2, gfl-1, glf-1, glo-1, glo-2, glo-3, glo-4, glp-1, gmd-2, gnrr-6, gon-14, gpb-1, gpch-1, gpr-1,
grh-1, gsa-1, gsk-3, gskl-2, gsp-1, gsy-1, gtf-2H2C, H06I04.3, ham-3, haps-1, hbl-1, hda-2, hel-1, hgrs-1, him-1, his-1, his-3, his-31, his-37, his-4, his-48, his-5, his-65, his-7, his-71,
his-72, hlh-1, hlh-13, hlh-2, hmg-1.2, hmg-3, hmgs-1, hmp-2, hmr-1, hnd-1, homt-1, hpl-2, hpo-18, hpo-26, hpo-31, hpo-32, hpo-8, hpo-9, hrpu-1, hsf-1, hsp-1, hsp-110, hsp-4, hsp-90, htz-1,
ifa-1, ifa-3, ifb-1, ima-2, imb-2, imp-2, ina-1, inos-1, inpp-1, inx-12, inx-13, inx-8, ipgm-1, irx-1, isw-1, isy-1, jun-1, K04C2.2, K04C2.5, K04C2.8, kbp-1, kbp-3, kin-1, kin-10, kin-18,
kin-2, kin-20, klf-3, lag-1, lam-1, lam-2, lars-1, let-121, let-19, let-23, let-236, let-237, let-238, let-240, let-241, let-242, let-243, let-247, let-248, let-249, let-250, let-253, let-254, let-255, let-256,
let-257, let-258, let-259, let-260, let-261, let-263, let-264, let-265, let-266, let-267, let-268, let-269, let-270, let-271, let-306, let-322, let-327, let-339, let-346, let-36, let-371, let-383, let-387, let-391, let-403,
let-409, let-415, let-419, let-423, let-43, let-442, let-448, let-467, let-49, let-502, let-514, let-518, let-522, let-526, let-551, let-580, let-583, let-60, let-607, let-611, let-7, let-70, let-713, let-714, let-72,
let-721, let-728, let-747, let-754, let-755, let-765, let-768, let-805, let-92, let-980, let-981, let-985, lev-11, lgc-46, lgc-54, lgg-1, lido-11, lin-1, lin-23, lin-25, lin-26, lin-29, lin-35, lin-40, lin-41,
lin-49, lin-5, lin-53, lin-59, lin-66, lir-1, lit-1, lmn-1, lpd-2, lpd-6, lpd-9, lpr-3, lpr-5, lron-9, lrp-1, lsm-6, lsy-22, M03C11.3, M117.3, M162.15, M57.2, mab-9, mag-1, mal-4, mam-1,
marc-2, mat-1, mat-3, math-33, mcd-1, mcm-3AP, mdf-2, mdt-10, mdt-6, mec-7, mep-1, mes-1, mes-6, mig-1, mig-6, miro-1, miro-2, miro-3, mix-1, miz-1, mlt-2, mlt-3, mlt-7, mlt-8, mlt-9,
mnp-1, mog-1, mog-4, mom-2, mom-5, mpk-1, mrp-5, mrpl-41, mrps-17, mrps-22, mrps-35, mtm-3, mua-3, mua-6, mum-1, mum-2, mum-3, myo-1, mys-1, nap-1, ncbp-1, nck-1, ndk-1, nduf-11, neg-1,
nekl-2, nemp-1, nhr-23, nhr-247, nhr-25, nhr-49, nhr-6, nhr-66, nhr-67, nhr-8, nlr-1, nmt-1, noah-1, noah-2, nol-56, nono-1, npax-3, npp-1, npp-10, npp-11, npp-20, npp-6, npp-8, nsf-1, nst-1,
nstp-10, nstp-3, ntl-3, nxt-1, odd-2, ogdh-1, orc-1, orc-5, osr-1, ost-1, ostb-1, ostd-1, paa-1, pacs-1, paf-2, pafo-1, pak-1, pan-1, pap-1, par-2, par-3, par-4, par-5, par-6, pars-1,
pas-2, pas-4, pas-5, pas-6, pas-7, pat-10, pat-12, pat-2, pat-4, pat-6, pat-9, patr-1, pax-3, paxt-1, pbo-1, pbrm-1, pbs-2, pbs-3, pbs-6, pbs-7, pcf-11, pck-1, pdcd-2, pdi-2, pdi-6,
pfd-2, pfd-5, pgm-2, pha-4, phf-15, phf-5, pig-1, pigb-1, pigv-1, plk-1, plrg-1, pod-2, pold-1, ppfr-4, pph-2, pph-4.2, pqn-59, pqn-83, pri-1, pros-1, prp-8, prpf-4, pry-1, psf-1, pst-1,
ptc-3, ptr-2, ptr-4, pxn-2, pyk-1, pyp-1, pyr-1, R05D3.8, R07E5.19, R07E5.7, R10D12.10, R12C12.8, R13.9, R53.4, rab-1, rab-11.1, rab-18, rab-5, rack-1, ran-1, ran-3, rbd-1, rbm-22, rbm-39, rbx-1,
ref-2, rfp-1, rho-1, rike-1, riok-1, rme-8, rml-4, rnp-5, rnp-6, rnr-1, rpac-40, rpb-2, rpc-1, rpc-2, rpl-11.2, rpl-12, rpl-15, rpl-18A, rpl-19, rpl-30, rpl-31, rpn-11, rpn-2, rpn-3, rpn-6.1,
rpn-7, rpn-8, rpoa-2, rps-12, rps-15, rps-17, rps-20, rps-26, rps-29, rps-3, rps-6, rps-7, rps-9, rpt-1, rpt-3, rpt-4, rpt-5, rsa-1, rsks-1, rsp-1, rsp-2, rsp-6, rsp-7, rsp-8, rsr-1,
rsr-2, rtfo-1, sams-2, sams-3, sand-1, sbp-1, sca-1, scc-3, sdc-2, sdz-24, sec-11, sec-12, sec-23, sec-24.1, sec-24.2, sec-6, sec-8, sek-1, sel-8, sem-5, sep-1, set-1, set-16, sex-1, sftb-1,
skn-1, skr-1, smap-1, smgl-1, smgl-2, smi-1, smn-1, snap-1, snfc-5, snpc-3.4, snpc-4, snr-5, snr-7, snrp-200, snu-13, soc-2, sop-3, sor-1, sox-2, spc-1, spcs-1, spcs-2, spcs-3, spg-7, spk-1,
sptf-1, sptf-3, sptl-1, spv-1, sqt-3, srg-69, srpa-68, srpa-72, srz-80, stc-1, stl-1, stn-1, subs-4, sumv-2, sur-2, sur-6, swsn-1, swsn-3, swsn-7, swsn-9, syd-9, syf-1, syf-2, syx-5, T07E3.3,
T19A5.3, T19B10.2, T23D8.3, T24H7.8, T25B9.9, T28D6.5, T28D6.6, taf-4, taf-5, tag-267, tag-297, tag-335, tam-1, tars-1, tat-4, tba-2, tbb-2, tbx-2, tbx-8, tbx-9, tfg-1, tgs-1, tir-1, tln-1, tmem-131,
tni-3, toe-1, tom-1, top-1, tpst-1, tpxl-1, trr-1, try-12, tsg-101, ttc-4, ttr-14, uaf-1, uba-1, ubc-1, ubc-9, ubq-1, ufd-1, unc-101, unc-108, unc-112, unc-13, unc-15, unc-22, unc-30, unc-32,
unc-37, unc-39, unc-52, unc-59, unc-60, unc-62, unc-70, unc-78, unc-97, utp-11, utp-14, vab-1, vab-10, vab-2, vab-3, vha-1, vha-10, vha-11, vha-12, vha-15, vha-16, vha-17, vha-19, vha-20, vha-3,
vha-4, vha-5, vha-6, vha-8, vha-9, vhp-1, VM106R.1, vpr-1, vps-11, vps-16, vps-20, vps-24, vps-32.1, vps-32.2, vps-36, vps-4, vps-45, W02D3.4, W04A8.1, W04C9.5, W05F2.4, wbp-11, wht-3, wnk-1, wts-1,
xpo-1, xrn-2, Y10G11A.1, Y38A10A.2, Y39E4B.13, Y48A6C.2, Y48A6C.6, Y48B6A.13, Y52B11A.10, Y57A10A.27, Y57E12AL.6, Y57G11C.31, Y61A9LA.5, Y67D2.2, Y71H2AL.2, Y75B8A.7, Y79H2A.3, Y87G2A.1, Y95B8A.4, yju-2, zfh-2, zfp-1, ZK1127.3, ZK1127.4, ZK1127.5,
ZK1240.1, ZK1248.11, ZK899.2, ZK909.7
